Organism: Homo sapiens
Source: Harmonizome dataset CCLE Cell Line Gene Mutation Profiles
Set type: cell line
Association: gene-cell line associations by mutation of gene in cell line
Measurement: gene mutation by hybrid capture sequencing

Genes (85):
- FN1 (fibronectin 1)
- TGFB2 (transforming growth factor beta 2)
- DGKB (diacylglycerol kinase beta)
- HAPLN1 (hyaluronan and proteoglycan link protein 1)
- NCAM1 (neural cell adhesion molecule 1)
- ITGB4 (integrin subunit beta 4)
- ADAM28 (ADAM metallopeptidase domain 28)
- REL (REL proto-oncogene, NF-kB subunit)
- MAP3K14 (mitogen-activated protein kinase kinase kinase 14)
- EDN1 (endothelin 1)
- CREB3L2 (cAMP responsive element binding protein 3 like 2)
- ASPH (aspartate beta-hydroxylase)
- TEC (tec protein tyrosine kinase)
- CDKN2A (cyclin dependent kinase inhibitor 2A)
- EIF4A2 (eukaryotic translation initiation factor 4A2)
- AGAP2 (ArfGAP with GTPase domain, ankyrin repeat and PH domain 2)
- TRIP11 (thyroid hormone receptor interactor 11)
- MTOR (mechanistic target of rapamycin kinase)
- ARHGAP29 (Rho GTPase activating protein 29)
- CDC73 (cell division cycle 73)
- ALK (ALK receptor tyrosine kinase)
- NR1H2 (nuclear receptor subfamily 1 group H member 2)
- ACOXL (acyl-CoA oxidase like)
- AURKC (aurora kinase C)
- TRPS1 (transcriptional repressor GATA binding 1)
- PRKDC (protein kinase, DNA-activated, catalytic subunit)
- BUB1 (BUB1 mitotic checkpoint serine/threonine kinase)
- TRRAP (transformation/transcription domain associated protein)
- FLI1 (Fli-1 proto-oncogene, ETS transcription factor)
- HSPB1 (heat shock protein family B (small) member 1)
- AKAP12 (A-kinase anchoring protein 12)
- TACC3 (transforming acidic coiled-coil containing protein 3)
- NLRP3 (NLR family pyrin domain containing 3)
- PDK4 (pyruvate dehydrogenase kinase 4)
- ITPR2 (inositol 1,4,5-trisphosphate receptor type 2)
- FGFR3 (fibroblast growth factor receptor 3)
- KLK7 (kallikrein related peptidase 7)
- CLTCL1 (clathrin heavy chain like 1)
- ITGB1 (integrin subunit beta 1)
- RELA (RELA proto-oncogene, NF-kB subunit)
- CAMK2A (calcium/calmodulin dependent protein kinase II alpha)
- BLM (BLM RecQ like helicase)
- NCOA3 (nuclear receptor coactivator 3)
- EPHA6 (EPH receptor A6)
- STK31 (serine/threonine kinase 31)
- SH3GL1 (SH3 domain containing GRB2 like 1, endophilin A2)
- TXK (TXK tyrosine kinase)
- RARB (retinoic acid receptor beta)
- ETV1 (ETS variant transcription factor 1)
- FOXP1 (forkhead box P1)
- CACNB2 (calcium voltage-gated channel auxiliary subunit beta 2)
- STK33 (serine/threonine kinase 33)
- NPRL2 (NPR2 like, GATOR1 complex subunit)
- ABCA3 (ATP binding cassette subfamily A member 3)
- VEGFC (vascular endothelial growth factor C)
- EIF4B (eukaryotic translation initiation factor 4B)
- MAML3 (mastermind like transcriptional coactivator 3)
- PAX3 (paired box 3)
- PDK2 (pyruvate dehydrogenase kinase 2)
- MAP3K5 (mitogen-activated protein kinase kinase kinase 5)
- RECQL4 (RecQ like helicase 4)
- OR2L13 (olfactory receptor family 2 subfamily L member 13)
- STK32A (serine/threonine kinase 32A)
- NPR1 (natriuretic peptide receptor 1)
- GRIA3 (glutamate ionotropic receptor AMPA type subunit 3)
- COQ8A (coenzyme Q8A)
- FZD1 (frizzled class receptor 1)
- PDK1 (pyruvate dehydrogenase kinase 1)
- MYLK (myosin light chain kinase)
- AAK1 (AP2 associated kinase 1)
- FANCD2 (FA complementation group D2)
- P4HB (prolyl 4-hydroxylase subunit beta)
- SACS (sacsin molecular chaperone)
- CUBN (cubilin)
- ADGRB3 (adhesion G protein-coupled receptor B3)
- RIPK2 (receptor interacting serine/threonine kinase 2)
- PRKCA (protein kinase C alpha)
- ILK (integrin linked kinase)
- KCNH2 (potassium voltage-gated channel subfamily H member 2)
- ADAM17 (ADAM metallopeptidase domain 17)
- NFIA (nuclear factor I A)
- MAF (MAF bZIP transcription factor)
- NPM1 (nucleophosmin 1)
- TP53BP1 (tumor protein p53 binding protein 1)
- CEP43 (centrosomal protein 43)

Set: KMRC2
cell line derived from kidney (Cancer Cell Line Encyclopedia)
